Organism: Homo sapiens
Source: Harmonizome dataset HMDB Metabolites of Enzymes
Set type: metabolite
Association: protein-metabolite associations by manual literature curation
Measurement: association by literature curation

Genes (34):
- LIPE (lipase E, hormone sensitive type)
- MOGAT2 (monoacylglycerol O-acyltransferase 2)
- CPT1B (carnitine palmitoyltransferase 1B)
- DGAT2 (diacylglycerol O-acyltransferase 2)
- APOB (apolipoprotein B)
- PNLIP (pancreatic lipase)
- CPT1A (carnitine palmitoyltransferase 1A)
- PNLIPRP1 (pancreatic lipase related protein 1)
- CETP (cholesteryl ester transfer protein)
- CES1 (carboxylesterase 1)
- APOA1 (apolipoprotein A1)
- MOGAT1 (monoacylglycerol O-acyltransferase 1)
- PNPLA3 (patatin like domain 3, 1-acylglycerol-3-phosphate O-acyltransferase)
- PNPLA4 (patatin like domain 4, phospholipase and triacylglycerol lipase)
- LIPC (lipase C, hepatic type)
- SLC27A1 (solute carrier family 27 member 1)
- APOE (apolipoprotein E)
- MTTP (microsomal triglyceride transfer protein)
- P4HB (prolyl 4-hydroxylase subunit beta)
- LIPA (lipase A, lysosomal acid type)
- PLB1 (phospholipase B1)
- LIPG (lipase G, endothelial type)
- LIPF (lipase F, gastric type)
- MGLL (monoglyceride lipase)
- PNLIPRP2 (pancreatic lipase related protein 2 (gene/pseudogene))
- APOA4 (apolipoprotein A4)
- CPT2 (carnitine palmitoyltransferase 2)
- DGAT1 (diacylglycerol O-acyltransferase 1)
- MOGAT3 (monoacylglycerol O-acyltransferase 3)
- CEL (carboxyl ester lipase)
- APOA5 (apolipoprotein A5)
- LPL (lipoprotein lipase)
- APOC3 (apolipoprotein C3)
- CD36 (CD36 molecule (CD36 blood group))

Gene set: TG(18:1(9Z)/18:4(6Z,9Z,12Z,15Z)/18:3(9Z,12Z,15Z))
Link: http://www.hmdb.ca/metabolites/HMDB50194
